TG(14:1(9Z)/20:2n6/18:3(6Z,9Z,12Z))
Homo sapiens, Harmonizome dataset HMDB Metabolites of Enzymes

Link: http://www.hmdb.ca/metabolites/HMDB48124
Set type: metabolite
Association: protein-metabolite associations by manual literature curation
Measurement: association by literature curation

Genes (34):
- APOA1 (apolipoprotein A1)
- APOA4 (apolipoprotein A4)
- APOA5 (apolipoprotein A5)
- APOB (apolipoprotein B)
- APOC3 (apolipoprotein C3)
- APOE (apolipoprotein E)
- CD36 (CD36 molecule (CD36 blood group))
- CEL (carboxyl ester lipase)
- CES1 (carboxylesterase 1)
- CETP (cholesteryl ester transfer protein)
- CPT1A (carnitine palmitoyltransferase 1A)
- CPT1B (carnitine palmitoyltransferase 1B)
- CPT2 (carnitine palmitoyltransferase 2)
- DGAT1 (diacylglycerol O-acyltransferase 1)
- DGAT2 (diacylglycerol O-acyltransferase 2)
- LIPA (lipase A, lysosomal acid type)
- LIPC (lipase C, hepatic type)
- LIPE (lipase E, hormone sensitive type)
- LIPF (lipase F, gastric type)
- LIPG (lipase G, endothelial type)
- LPL (lipoprotein lipase)
- MGLL (monoglyceride lipase)
- MOGAT1 (monoacylglycerol O-acyltransferase 1)
- MOGAT2 (monoacylglycerol O-acyltransferase 2)
- MOGAT3 (monoacylglycerol O-acyltransferase 3)
- MTTP (microsomal triglyceride transfer protein)
- P4HB (prolyl 4-hydroxylase subunit beta)
- PLB1 (phospholipase B1)
- PNLIP (pancreatic lipase)
- PNLIPRP1 (pancreatic lipase related protein 1)
- PNLIPRP2 (pancreatic lipase related protein 2 (gene/pseudogene))
- PNPLA3 (patatin like domain 3, 1-acylglycerol-3-phosphate O-acyltransferase)
- PNPLA4 (patatin like domain 4, phospholipase and triacylglycerol lipase)
- SLC27A1 (solute carrier family 27 member 1)
